# acetate metabolic process

Organism: Canis lupus familiaris
Source: Gene Ontology annotations
Aspect: biological process
Evidence codes: IEA electronic annotation

The chemical reactions and pathways involving acetate, the anion of acetic acid.

Genes annotated directly (1):
- ASPA (aspartoacylase): involved in, IEA

Identifier: GO:0006083
Synonyms: acetate metabolism
Parent terms: is a monocarboxylic acid metabolic process
